GO term: tRNA uridine(34) acetyltransferase activity
Species: Danio rerio
Database: Gene Ontology annotations
Description: Catalysis of the reaction: acetyl-CoA + H2O + S-adenosyl-L-methionine + uridine(34) in tRNA = 5'-deoxyadenosine + carboxymethyluridine(34) in tRNA + CoA + 2 H+ + L-methionine.
Identifier: GO:0106261
Parent terms: is a acetyltransferase activity; is a catalytic activity, acting on a tRNA
Aspect: molecular function
Evidence codes: IEA electronic annotation; ISS sequence or structural similarity

Genes annotated directly (1):
- elp3 (elongator acetyltransferase complex subunit 3): enables, IEA; ISS
